Gene list: actin filament (GO:0005884)
Species: Drosophila melanogaster
Database: FlyEnrichr library GO Cellular Component 2018
Set type: genes annotated to a Gene Ontology cellular component

Genes (31):
Abp1, Act42A, Act57B, Act5C, Act79B, Act87E, Act88F, Apc2, Arp1, Arp10, Arp2, Arp3, Arp53D, bnk, cher, cpb, dia, Fim, flr, Gel, hts, Moe, Msp300, Pak, pod1,
qua, Tm1, Tm2, twf, Vrp1, WASp
